regulation of cellular response to drug
Macaca mulatta, Gene Ontology annotations

Any process that modulates the frequency, rate or extent of cellular response to drug.

Identifier: GO:2001038
Parent terms: is a regulation of cellular process; is a regulation of response to drug
Regulates: regulates cellular response to xenobiotic stimulus
Aspect: biological process
Evidence codes: IEA electronic annotation

Genes annotated directly (1):
- PON3 (paraoxonase 3): involved in, IEA
